# protein localization to nucleoplasm

Organism: Mus musculus
Source: Gene Ontology annotations
Aspect: biological process
Evidence codes: IEA electronic annotation; ISO sequence orthology; ISS sequence or structural similarity

A process in which a protein is transported to, or maintained in, a location within the nucleoplasm.

Genes annotated directly (2):
- Nop53 (NOP53 ribosome biogenesis factor): involved in, ISS; IEA; ISO
- Tbrg1 (transforming growth factor beta regulated gene 1): involved in, IEA; ISO; ISS PMID:17110379

Further genes annotated to more specific terms (1):
Wrap53

Identifier: GO:1990173
Synonyms: protein localisation to nucleoplasm
Parent terms: is a protein localization to nucleus
Child terms with annotated genes: protein localization to nuclear body (1)
